GO term: negative regulation of protein localization to ciliary membrane
Species: Rattus norvegicus
Database: Gene Ontology annotations
Description: Any process that stops, prevents or reduces the frequency, rate or extent of protein localization to ciliary membrane.
Identifier: GO:1903568
Synonyms: down regulation of protein localisation in ciliary membrane; down regulation of protein localisation to ciliary membrane; down regulation of protein localization in ciliary membrane; down regulation of protein localization to ciliary membrane; down-regulation of protein localisation in ciliary membrane; down-regulation of protein localisation to ciliary membrane
Parent terms: is a negative regulation of protein localization to cilium; is a regulation of protein localization to ciliary membrane; is a negative regulation of protein localization to cell periphery; is a negative regulation of protein localization to membrane
Regulates: negatively regulates protein localization to ciliary membrane
Aspect: biological process
Evidence codes: IEA electronic annotation; ISO sequence orthology

Genes annotated directly (4):
- Arrb1 (arrestin, beta 1): involved in, ISO
- Grk2 (G protein-coupled receptor kinase 2): involved in, ISO
- Ift27 (intraflagellar transport 27): involved in, IEA; ISO
- Lztfl1 (leucine zipper transcription factor-like 1): involved in, IEA; ISO
